# GSTK1

Organism: Homo sapiens
Source: miEAA, miRTarBase mature

microRNAs (8):
hsa-miR-124-3p, hsa-miR-193b-5p, hsa-miR-196a-5p, hsa-miR-197-3p, hsa-miR-3170, hsa-miR-6855-5p, hsa-miR-6890-5p, hsa-miR-8069
